Gene list: CDC42EP2
Species: Homo sapiens
Database: Harmonizome dataset Pathway Commons Protein-Protein Interactions
Description: CDC42 effector protein (Rho GTPase binding) 2. CDC42, a small Rho GTPase, regulates the formation of F-actin-containing structures through its interaction with the downstream effector proteins. The protein encoded by this gene is a member of the Borg family of CDC42 effector proteins. Borg family proteins contain a CRIB (Cdc42/Rac interactive-binding) domain. They bind to, and negatively regulate the function of CDC42. Coexpression of this protein with CDC42 suggested a role of this protein in actin filament assembly and cell shape control. [provided by RefSeq, Aug 2011] (NCBI Entrez Gene Database, 10435)
Link: http://www.ncbi.nlm.nih.gov/gene/10435
Set type: interacting protein
Association: protein-protein associations from low-throughput or high-throughput protein-protein interaction data
Measurement: association by data aggregation

Genes (5):
CDC42, RHOQ, SEPTIN6, SEPTIN7, SNCA
